Organism: Rattus norvegicus
Source: Gene Ontology annotations
Aspect: biological process
Evidence codes: IDA direct assay; ISO sequence orthology

Genes annotated directly (2):
- Lrp1 (LDL receptor related protein 1): involved in, IDA PMID:23867460
- Ntrk3 (neurotrophic receptor tyrosine kinase 3): acts upstream of or within, ISO

GO term: positive regulation of axon extension involved in regeneration
Any process that activates, maintains or increases the rate of axon extension involved in regeneration.
Identifier: GO:0048691
Synonyms: up regulation of axon extension involved in regeneration; up-regulation of axon extension involved in regeneration; upregulation of axon extension involved in regeneration
Parent terms: is a positive regulation of axon extension; is a positive regulation of sprouting of injured axon
Regulates: positively regulates axon extension involved in regeneration
